# GO0046007 negative regulation of activated t cell proliferation

Organism: Homo sapiens
Source: miEAA, miRWalk GO mature

microRNAs (21):
hsa-let-7a-5p, hsa-miR-128-3p, hsa-miR-130b-3p, hsa-miR-138-5p, hsa-miR-148a-3p, hsa-miR-148b-3p, hsa-miR-16-5p, hsa-miR-192-5p, hsa-miR-193b-3p, hsa-miR-196a-5p, hsa-miR-215-5p, hsa-miR-221-3p, hsa-miR-26b-5p, hsa-miR-30d-5p, hsa-mir-31, hsa-miR-31-5p, hsa-miR-335-5p, hsa-miR-375-3p, hsa-miR-423-5p, hsa-miR-615-3p, hsa-miR-877-5p
